Set: axonemal dynein complex (GO:0005858)
Species: Danio rerio
Database: FishEnrichr library GO Cellular Component 2018
Set type: genes annotated to a Gene Ontology cellular component

Genes (10):
- dnah3 (dynein axonemal heavy chain 3)
- dynlrb1 (dynein, light chain, roadblock-type 1)
- dnai1.1 (dynein, axonemal, intermediate chain 1, paralog 1)
- dnah7 (dynein, axonemal, heavy chain 7)
- dnai4 (dynein axonemal intermediate chain 4)
- dnah5l (dynein, axonemal, heavy chain 5 like)
- dnai2a (dynein, axonemal, intermediate chain 2a)
- si:ch211-147k9
- dnai2b (dynein, axonemal, intermediate chain 2b)
- dnah5 (dynein, axonemal, heavy chain 5)
